Regulator: TCF20 (transcription factor 20)
Species: Homo sapiens
Database: RegNetwork

Targets (4):
ESR1 JUN RNF4 TCF20
